GO term: lymphocyte chemotaxis
Species: Macaca mulatta
Database: Gene Ontology annotations
Description: The directed movement of a lymphocyte in response to an external stimulus.
Identifier: GO:0048247
Parent terms: is a leukocyte chemotaxis; is a lymphocyte migration
Child terms with annotated genes: lymphocyte chemotaxis across high endothelial venule (1); T cell chemotaxis (9); B cell chemotaxis (5)
Aspect: biological process
Evidence codes: IEA electronic annotation; ISS sequence or structural similarity

Genes annotated directly (1):
- CCL3 (chemokine (C-C motif) ligand 3): involved in, ISS

Genes annotated directly: involved in, IEA (4):
GPR25, MSMP, CXCL16, CXCL17

Further genes annotated to more specific terms (12):
- CCL26 (C-C motif chemokine ligand 26)
- CCR2 (C-C motif chemokine receptor 2)
- CH25H (cholesterol 25-hydroxylase)
- CXCL10 (C-X-C motif chemokine ligand 10)
- CXCL11 (C-X-C motif chemokine ligand 11)
- CXCL13 (C-X-C motif chemokine ligand 13)
- CYP7B1 (cytochrome P450 family 7 subfamily B member 1)
- GAS6 (growth arrest specific 6)
- GPR183 (G protein-coupled receptor 183)
- HSD3B7 (hydroxy-delta-5-steroid dehydrogenase, 3 beta- and steroid delta-isomerase 7)
- PLEC (plectin)
- SLC12A2 (solute carrier family 12 member 2)
